Organism: Mus musculus
Source: MSigDB 2026.2.Mm, GO cellular component

Members (17):
Cul4a, Ercc4, Ercc8, Ercc1, Slx4, Rad23b, Bivm, Ddb1, Xpa, Cetn2, Pold1, Xrcc1, Xrcc4, Ercc3, Ercc5, Xpc, Rbx1

Gene set: GOCC_NUCLEOTIDE_EXCISION_REPAIR_COMPLEX
nucleotide-excision repair complex
Exact source: GO:0000109
